Organism: Mus musculus
Source: miEAA, GO Annotations indirect mature

microRNAs (75):
- mmu-miR-344d-3p
- mmu-miR-181a-5p
- mmu-miR-1912-3p
- mmu-miR-34a-3p
- mmu-miR-882
- mmu-miR-463-3p
- mmu-miR-466i-5p
- mmu-miR-17-5p
- mmu-miR-340-5p
- mmu-miR-706
- mmu-miR-494-3p
- mmu-miR-29b-3p
- mmu-miR-3473a
- mmu-miR-1264-3p
- mmu-miR-146a-5p
- mmu-miR-5126
- mmu-miR-15a-5p
- mmu-miR-133a-3p
- mmu-miR-124-3p
- mmu-miR-802-5p
- mmu-miR-148a-3p
- mmu-miR-126a-5p
- mmu-miR-675-3p
- mmu-miR-29a-3p
- mmu-miR-669o-3p
- mmu-miR-541-5p
- mmu-miR-200a-3p
- mmu-miR-200b-3p
- mmu-miR-125b-5p
- mmu-miR-210-3p
- mmu-miR-19b-3p
- mmu-miR-466q
- mmu-miR-1943-5p
- mmu-miR-466d-5p
- mmu-miR-410-3p
- mmu-miR-139-5p
- mmu-miR-346-3p
- mmu-miR-380-3p
- mmu-miR-124-5p
- mmu-miR-223-3p
- mmu-miR-362-3p
- mmu-let-7c-5p
- mmu-miR-18a-5p
- mmu-miR-9-5p
- mmu-miR-539-5p
- mmu-miR-21a-5p
- mmu-miR-362-5p
- mmu-miR-692
- mmu-miR-344e-3p
- mmu-miR-1199-5p
- mmu-miR-1a-3p
- mmu-miR-146b-5p
- mmu-miR-106b-5p
- mmu-miR-146a-3p
- mmu-miR-687
- mmu-miR-136-5p
- mmu-miR-329-3p
- mmu-miR-466i-3p
- mmu-miR-3090-5p
- mmu-miR-20a-5p
- mmu-miR-31-5p
- mmu-miR-425-5p
- mmu-miR-466k
- mmu-miR-34a-5p
- mmu-miR-669a-3p
- mmu-miR-466l-5p
- mmu-miR-30e-5p
- mmu-miR-669a-3-3p
- mmu-miR-190a-5p
- mmu-miR-34c-5p
- mmu-miR-3065-5p
- mmu-miR-125a-5p
- mmu-miR-34b-5p
- mmu-miR-185-5p
- mmu-miR-3963

microRNA set: branching morphogenesis of an epithelial tube (GO:0048754)
